GO term: positive regulation of primary cell septum biogenesis
Species: Candida dubliniensis CD36
Database: Gene Ontology annotations
Description: Any process that activates or increases the frequency, rate or extent of primary cell septum biogenesis.
Identifier: GO:1905758
Parent terms: is a positive regulation of cellular component biogenesis; is a positive regulation of mitotic cytokinetic process; is a regulation of primary cell septum biogenesis
Regulates: positively regulates primary cell septum biogenesis
Aspect: biological process
Evidence codes: IEA electronic annotation

Genes annotated directly (2):
- DBF2 (serine/threonine-protein kinase): acts upstream of or within, IEA
- RHO1 (Rho family GTPase): acts upstream of or within, IEA
